Set: ADAMTS17
Species: Homo sapiens
Database: Enrichr library Enrichr Submissions TF-Gene Coocurrence
Set type: genes that most often occur with a transcription factor in gene lists submitted by users
Resource: http://amp.pharm.mssm.edu/Enrichr

Genes (299):
ABCA1 ABLIM1 ADAM12 ADAMTS15 ADAMTS2 ADAMTS9 ADAMTSL1 ADARB2 ADCY2 ADGRL3 ADGRV1 AFAP1 AFF3 AGAP1 ALDH1A2 ANK1 ANK2 ANK3 ANKS1B ANO1 ASTN2 ATXN1 AURKB AUTS2 BACH2
BCL11A BCL11B BHLHE40 BMP7 BNC2 CACNA1A CACNA1C CACNA1E CACNA1H CACNA2D3 CADM1 CADPS2 CAMK1D CAMTA1 CASZ1 CDH11 CDH13 CDH23 CDH4 CDK6 CDKN1C CELF2 CELSR1 CHD6 CHEK2
CHN2 CHST11 CLSTN2 COL11A1 COL12A1 COL14A1 COL18A1 COL1A1 COL1A2 COL23A1 COL25A1 COL27A1 COL4A1 COL4A2 COL5A1 COL6A3 CREB5 CRIM1 CRISPLD2 CSMD1 CTNND2 CTTNBP2 CXCL10 CXCL12 CYP26B1
DAB1 DCC DCLK1 DDR2 DLC1 DLG2 DOCK4 DPP6 DPYSL2 DUSP4 EBF3 EFNA5 EFNB2 EGFR EGLN3 EGR1 ELMO1 EPAS1 EPHA4 EPHB1 EPHB2 EPHB3 ESR1 ETS1 FAT1
FAT3 FAT4 FBLN2 FBN1 FBN2 FGFR1 FGFR2 FLNB FN1 FOS FOXP1 FOXP2 FRAS1 FREM2 FRMD4A FRY FZD9 GAS7 GFRA1 GLI2 GLIS3 GPC6 GRB10 GSE1 HDAC9
HHAT HIVEP3 HMCN1 HOOK2 IGF1R IGFBP3 IGFBP5 IQGAP2 IRS1 ITPR1 ITPR2 KALRN KAZN KCNMA1 KIAA1217 KIF26B KIRREL3 KIT KLF4 KLHL29 LGALS12 LHFPL3 LIMCH1 LMO7 LOXL2
LPAR1 LPP LRIG1 LTBP1 MAFB MAGI1 MAGI2 MAML3 MAST4 MCC MEF2C MEGF6 MICAL2 MME MRTFA MTSS1 MYLK MYO10 MYO5B NAV1 NAV2 NAV3 NCALD NCAM1 NCKAP5
NCOA3 NCOR2 NEBL NEDD4L NFIA NFIB NGFR NKD1 NPAS3 NRCAM NRP1 NRP2 NRXN1 NRXN3 NTM NTN1 NTRK2 NTRK3 OLFML2B OPCML PALLD PARD3 PARD3B PARM1 PCDH7
PCDH9 PCDHB16 PCDHGA5 PCSK5 PCSK6 PDE10A PDE4D PDZD2 PDZRN3 PIEZO2 PKNOX2 PLCB1 PLEKHG1 PLPP3 PLXDC2 PLXNA2 PLXNA4 PMEPA1 PPARGC1A PRDM16 PREX1 PRG2 PRICKLE1 PRKCA PRKCB
PRKCE PRKG1 PSD3 PTP4A3 PTPRD PTPRG PTPRM PTPRN2 PXDN RBFOX1 RBMS3 RELN RNF144A ROBO1 ROBO2 ROR1 RORA RUNX1 RUNX2 SDK1 SDK2 SEMA5A SEMA6A SEMA6D SERPINB8
SETBP1 SH3PXD2A SH3RF3 SHANK2 SLC4A4 SLC8A1 SLCO3A1 SLIT2 SLIT3 SMIM29 SMOC2 SORBS1 SORBS2 SORCS2 SOX5 SOX6 SOX9 SPOCK1 SPON1 SRGAP3 STXBP6 SULF2 SYNE1 SYNM TEAD1
TENM2 TENM4 TGFB2 TGFBR3 THBS1 THRB THSD4 TINAGL1 TMEM108 TMEM132C TMTC1 TMTC2 TNC TNS1 TNS3 TRPM2 TSHZ2 TSPAN18 UNC5B UNC5C VCAN XYLT1 ZBTB20 ZFHX3
